FAM46A
Homo sapiens, Enrichr library BioPlex 2017

Set type: proteins that physically interact with the named protein or belong to its complex
Resource: http://bioplex.hms.harvard.edu/

Genes (23):
TMEM39A, ZNHIT6, POLR1E, HDLBP, FNDC3B, POLE2, WRAP53, POLR2J, POLR1A, MTO1, KLHDC2, ESPL1, TMEM131L, USP4, SHKBP1, DCAF6, WDR62, BCCIP, DDX11, DYNC2I1, EIF4G3, FNDC3A, LOC81691
